Gene set: hsa-miR-30b
Species: Homo sapiens
Database: Harmonizome dataset TargetScan Predicted Conserved microRNA Targets
Link: http://www.targetscan.org/cgi-bin/targetscan/vert_70/targetscan.cgi?mirg=hsa-miR-30b
Set type: microRNA
Association: target gene-microRNA associations predicted using conserved miRNA seed sequences
Measurement: association by computational motif search

Genes (1339):
DLGAP1 UBE2J1 MAML1 EPG5 MKRN3 RAB22A STK38L OMG TMEM181 MAP3K21 KLHL20 NRG3 R3HDM1 ELMOD2 NR4A2 SCN8A CYRIA PLEKHM3 LMLN LGI1 SYNGR3 LMBR1 STRIP1 SOX9 SRSF7
KLF10 IL1RAPL2 AUNIP BRD10 ZNF280B CLIP4 SH3PXD2A ANKHD1 ANKRA2 METAP2 VAT1L ZNF197 CARF ADAM19 LHX8 HNRNPA3 FAM91A1 EED LRRC17 BECN1 NAALADL2 MAN1A2 ERICH3 TMCC1 CCNK
HNRNPUL2 RHOB COL25A1 SDAD1 PRDM1 TTC8 PRPF40A STX2 GPR75-ASB3 OTUD6B PAAF1 TENT5A TENT2 OXR1 GNPDA1 SLC12A6 DPY19L1 ZNF608 PDSS1 RASA1 EAF1 SCN1A SCN9A C3orf18 CLRN1
BRD1 KIAA1549 SCN3A GALNT7 VKORC1L1 ZPBP2 HBS1L GRIA2 EPB41 RRAD SEC23A AKAP10 ZBTB6 YTHDC1 JOSD1 RCOR3 RAB15 FAP OVOL1 RAB32 PDE7A COL9A3 VSTM4 NUS1 WDR44
ACTC1 SEC22A CSAD FZD3 PTPN2 PGM3 GATM SETD7 SGCB GALR1 KLHL28 TTLL7 ZSCAN29 CAT IFNAR2 PPARGC1B GOLGA1 CAMK4 ZBTB11 ORC2 SOCS3 MIGA2 POP1 RUBCNL ASB3
STK39 SLC25A34 DOCK7 SMIM11 ABL1 KXD1 EXTL2 CEP76 ACTR3C TANK KCNJ18 DDAH1 SPEN PNKD ANKRD17 C9orf72 SNX8 P4HA2 CTHRC1 SCN2A ZNF746 CADPS CALCR CYYR1 SLC7A10
VPS13C SAMD4A TAF4B CTTNBP2NL LARGE1 JAKMIP2 CHMP2B ALG9 ARHGEF6 MIS12 TOGARAM1 PPP4R4 STOML1 UBE2I CPNE8 TXNDC5 LCLAT1 FOXD1 SEMA3A USP48 PCDH20 GLDC PFN2 PPP1R14C IL1A
SLC29A3 GABRB1 LRRC40 MAP4K4 SNAI1 MAST4 NT5E RPS6KA2 SH3RF1 KSR1 LEPR PARP8 CDC37L1 CYB561 RUNX2 DESI2 SLC41A2 CCDC43 COL13A1 ASB4 PAPOLA ITGA4 CHST2 GCNT2 PAWR
ZNRF1 SEC22C RAPGEF4 STOX2 REV1 RNF220 RPRD1A XPR1 ZNF644 TMEM87A TENM3 DLL4 CHL1 DBF4 RFTN2 MINPP1 KMT2C RNF157 AP1B1 PIK3CD LIN28B DPY19L3 RASD1 PAPOLB NDEL1
JARID2 TMEFF1 SHOC2 CAMK2D TBC1D10B DACT1 ESCO1 TIMP3 JPH4 TFDP1 GALNT1 NEFL RFX6 MSANTD3-TMEFF1 KLHL24 GNAO1 MBTPS2 EPC2 SUV39H2 PPP3R1 WDR82 HLX PPIL3 NFATC3 HIVEP1
UBN2 PTPDC1 DDIT4 SYNCRIP CBX3 MFHAS1 FRZB RECK TWF1 CHD7 CCNE2 MICOS10 DOLPP1 LRRC8D SEPTIN7 FHIP2A PLPPR4 MICAL1 SH2B3 PHTF2 SLC35A5 ELOVL5 DIP2C PTPN13 PPID
DNAJC13 CEP350 RHEBL1 ATOSA TASP1 CAMK2N1 GALNT3 SETD5 ST8SIA4 ABI3BP GNG10 DNAJC25-GNG10 ERLIN1 GLCCI1 KDM3A S100PBP MBNL3 LOX RALGPS1 CHORDC1 FAM43A SOCS1 ARID1A CD2AP WWP1
SPHKAP AVL9 FBXO32 MBOAT1 RAB8A A1CF NSG1 PPP1R12A NEUROD1 GRM5 TENM1 MPL GMNC ASCC3 UBE2V2 LCORL UCP3 C8orf44 RAB4B LRFN2 NAGPA PGP BDP1 TOX PICALM
TMEM170B YPEL2 ITGA6 UNC5C LYN NRP2 SNX30 CBX2 MAT2A ADGRA3 TTBK1 MAP3K5 DGKZ FNDC3A GPR108 VPS26B MFSD6 YWHAZ BAHD1 ZCCHC2 ABCC9 TMEM229A TNPO3 DIP2B YPEL5
CHST1 KCNA4 ITGB3 HERC3 CAPZA1 ITSN1 RARG PIP4K2A MMD CELSR3 FOXG1 SNX10 FAM110B EVI5 SLC5A11 LRCH2 CARS1 PTPRK SCYL3 DMXL2 RAB38 GRAMD2A IGF2R IP6K3 CRACD
BCOR LIMCH1 JAKMIP3 C1orf174 TMEM121 TUSC3 TTPA GPR26 MZT1 GCLC STK17B SIX4 RALGDS GIGYF1 PGCKA1 ERRFI1 GAREM1 SLC1A2 BNC1 ZNF521 LMBR1L PRUNE2 CYP24A1 LIN7C SSR3
ADAM9 BRWD3 JAK1 GRB10 PSMD7 PAFAH1B2 KCNJ12 GRM3 BTBD10 PON2 MLXIP FGD6 CCDC117 IRF4 RNMT CCDC120 MAGI2 USP2 FLVCR2 NAP1L3 ZNF382 CEP41 DGKD CHD1 GFPT2
CBLB DCUN1D3 RWDD4 SON ELL RBM12 PIGX STAC ARID4A ZMYND8 INSIG2 FKBP3 BCL2L11 UBAC1 CDCA7 ZDHHC21 UBE2G1 BRWD1 ACVR1 UBE3C GXYLT1 HHIPL1 NFAT5 HECW1 VAMP3
SNTB2 MARCHF8 GLCE RIMBP2 TNKS SCARA5 RAB11A CUL2 STXBP1 SRGAP3 SPCS3 TIA1 RAPGEF2 SLC38A7 SNX33 RARB FRMPD1 GUCY2C SIRT1 SNX6 MARCHF6 ADAMTS9 SLC6A9 MYBL2 DNMT3A
LRRC8C FAM133A FBXL14 ADRA2A COMT KRAS SMAD2 PNN RFX7 ARHGAP26 GALNT2 NEFM XPO1 FAM81A C12orf76 IRS1 AVEN SEMA6B NECAB1 PIGA MEX3B ATP2B2 ARPC5 PIRT STX17
ZNF71 HERC2 ANKS4B NRIP1 DORIP1 EEA1 ZNF704 VAPA TBC1D2B ARL6IP6 CCDC71L SLC35B4 ZBTB39 RAB23 BIRC6 SOX13 PRICKLE1 RELL1 GOLGA4 GMEB2 PTGFRN B4GALT6 STARD3 TRPA1 MAGI3
DLGAP4 DCX PLXNC1 CSNK1A1 UBE2D3 AGO3 B3GNT5 CPSF6 UBE2F TMEM26 TAOK1 MYH11 PRRT2 LIFR BTBD7 ITGA5 CSNK1G1 PCDH10 CNKSR2 RAP1B ZNF22-AS1 EPDR1 ITPK1 REEP3 RAB7A
STAG2 PPP1R2 KIAA0408 ZBTB41 GDA PTP4A1 PPIL4 CAPN5 MXRA5 WDR1 CALB2 MAP3K12 RFX2 AP2A1 MIA3 FNIP2 AP3S1 PCGF5 TCIM PARP16 PER2 LCOR SLC30A4 CLCC1 MTDH
JAG2 MIER3 MIER2 SLC35D3 IFNLR1 CCNT2 ATP2B1 TPRG1L BCL11B ATRN TDG TTC28 SSX2IP SORCS3 WDR7 HDAC5 RORA PGM1 CALD1 ACAP2 PPIP5K2 LHX1 NAPG RCBTB1 ADAMTS3
LNPK FHOD3 TSPYL4 PROSER1 SAMTOR YAF2 BNIP3L CECR2 RAVER2 SPAG9 EML4 RNF169 SOX12 ZNF200 ANO4 SLC7A11 CCDC178 RGS2 SYPL1 DLG5 NEDD4L ARID5B INTS2 ZFAND5 HEPHL1
CACNB2 TACC1 ATF1 PITPNM2 STIMATE MARK1 EDC3 BEAN1 MAP6 AFAP1L2 PITPNB SLC22A5 NECAP1 IER2 BAZ2B ATG5 TMOD2 RAD9B SLC25A36 AMOTL2 NAA25 HDAC9 THAP12 SACK1F TNRC6A
RIOK3 SNX18 NRXN3 SEC24A SIK3 PKNOX2 RALGPS2 INO80D ARID4B FANCF MYO5A EPB41L5 ADGRL3 HNRNPC VCF1 LIN28A ADRA1D ADAM22 FAF2 MAST3 KCNJ3 RAD23B CFL2 CDC7 GPCPD1
SNAPIN CEACAM1 KIF16B SNX16 RTN4R EML1 SERPINE1 MIS18BP1 JADE3 UBN1 MEIS2 PDCL SLC35F4 DEXI PDCD10 LCP1 ESPN SNX1 CCDC148 DSTYK TENT5C SLC6A3 KLF13 PRRG1 MINAR1
RNF122 ZCCHC10 EPB41L4B TET1 RNF7 EDEM3 GSKIP CCNJL MNT CELF4 SEMA6D MCF2L LSM14B SNX29 POGLUT1 FBXO28 DAGLA TRAPPC14 PHF20 DCTN4 PAG1 AP4E1 CCNY BRAP TCF7
RAPH1 SMARCD2 SMAP1 FIGN SMARCA5 MIB1 SACS MYH10 PSME3 EYA2 SCAF4 VAT1 FAM217B CLOCK NHLH2 POU4F2 NOTCH1 NCOA3 ADGRA2 UBE2D2 SLC5A3 VOPP1 ZFC3H1 POLR1D IKZF2
RGL1 MAN1B1 TRIQK CRACDL SUPT3H SLC9A8 UNKL USP15 ERMAP SYN2 SMAD1 FZD2 PER3 TNIP1 PSD3 PLCXD3 GNAI2 PI4K2B RUNX1 ADRB1 CACHD1 CHKA ARL4A PDGFRB TIMP2
NHS SEPTIN8 AHNAK VIP ZSWIM5 BCL9 FXR1 LRRC3 TNXB DMD CCDC6 ARFGEF3 ATL2 PRCD IDH1 ATAD2B SOCS6 THBS2 USP45 FAM13C SUCLG2 HOXA11 NTNG1 PSMD9 PPP1R18
TMTC3 CELF3 RCOR1 TCP11L1 TBL1X BCL6 NPTXR DENND1B PCDH17 AMOTL1 NEURL1B LATS2 NRBF2 MTTP RAP2C E2F3 OVOL2 NFIB CPEB3 SH3KBP1 TRIM9 GARRE1 ZDHHC20 TULP4 RBM15B
HOXB8 NKX2-2 CBFB IDE HTRA3 DHX40 MFSD11 SLC6A15 GNA13 ARL15 PGM2L1 KREMEN1 MARCHF4 RASSF10 LYST PITPNM3 ZCCHC4 KLF11 SSBP2 RAB3D NEDD4 NADK SEC61A2 SEL1L3 RGS6
REEP1 ATP2A2 TMC7 CIT MIMS2 SIX1 DDX46 TMEM106B STIM2 HELZ RASL12 HYCC1 TTC39A MEX3D MVB12B PPP3CB ACTN1 IFFO2 UBE2R2 ABL2 POLR3G FBXO34 APBA1 TBPL1 NAP1L1
COTL1 SURF4 CA10 RAP2B P4HA1 YOD1 N4BP2 MBNL2 MEX3C FYB2 SSBP3 FRK CEP85L AZIN1 MRPS25 IRF2BP2 PDE5A MAFG SUSD6 ATP8B1 SFXN1 GABRA5 GLUD1 SLC6A6 ZBTB18
SLC9A4 ELFN2 TSPAN33 FAM199X SBF1 RNF44 PPARGC1A CELF5 MBNL1 USP44 RALGAPB CPEB2 GTF2H1 PTPN21 USP37 PIEZO2 NKTR B3GALNT2 IRS2 TNRC6C TMEM97 HCN1 ING5 SATB1 TUBGCP3
NKAIN2 RASGRP3 NAV3 RABL6 LPGAT1 ARAP2 PRR14L SLC38A1 KCTD3 PAX3 OSBPL8 KALRN PLAGL2 E2F7 PEX3 CNTN4 HPS4 PPP3CA HMGB3 NID1 MAB21L1 CTNND2 NCAM1 TPM4 MATR3
NOD2 RTKN2 PLEKHO2 ZSWIM6 TLCD4 SATB2 PHF13 FBXO45 TLL2 ZNF518A CNOT6 STYX VAV3 DCAF5 DOC2A RAB39B FOXO3 CLCF1 ZNF264 ZFYVE26 BSN MID2 GRHL1 NR3C1 PELI1
FAM13A CNGB3 KIF3A PRKAR1A PLS1 DTNA ARK2C IER5 RANBP9 SPAST CDH13 NEGR1 ZBED4 NPAS2 PIK3R2 ABCD2 SGMS2 RANBP10 SSH2 SSH1 BDNF ZNF711 TRIL GJA1 PLPP5
PDP2 PCDH19 CAMK2N2 IRX4 PGGT1B C8orf44-SGK3 GPT2 SGK3 ARHGEF3 SEC23IP NFYB HIPK2 ARMH3 KPNA3 SETD1B PITX1 CEP44 ZFP36L2 CDK12 ATXN1 PPFIA2 ESRRG PLEKHA7 RASAL2 PUS10
CHIC1 NREP SBK1 PCGF3 PHIP KATNBL1 FBXL20 CERS6 PBRM1 GOT2 SLC36A1 IGF1 HOOK3 SOX4 GZF1 FRMD6 HSPA5 VANGL1 MTX3 RASSF4 SLC44A5 JDP2 KHNYN WIPF3 PPM1E
PHACTR2 RNF170 SLC25A30 SOS1 ERG WASHC4 LDLR RASGEF1A ARL10 KCTD7 TSC1 CHD9 NOVA1 RUNDC3B GAN EOGT SIDT2 C19orf12 MARCKS SPTLC2 SLC39A11 WWTR1 HLF MAL CEP170B
PHETA1 FYCO1 ACTR1A NALF1 PLCG1 ELAVL3 SLC12A5 ZCCHC14 CMTM4 SOBP MFAP3L ATP8B2 CACNA1D DIPK2A ZNF770 PLCB4 RAI14 SEZ6L CRCP MIDEAS NOL4L ADAMTS14 IL2RA UBE2O TRDN
ME1 ZNF652 SLC22A23 MAU2 KPNA6 CALML4 TRIM23 EFNA3 UST KMT2D ARID3A TENT4B STX16 NHSL3 KIF3C EFR3A NCOR2 ZEB2 JUNB TRERF1 PTBP3 CHD5 NCALD ZBTB10 SEC62
RFFL SIAH2 CHFR ALPK3 FRS2 RPRD2 EPHB2 STK35 ERC2 GRHL2 MBD6 UNC5D NUCKS1 COPS7B DLG2 NRG2 PPTC7 MOV10 TAB3 PROM1 BEND4 DLGAP2 PDSS2 EIF5A2 KCTD5
TRAM2 GOSR2 TSPAN2 ADAM12 OSTM1 SPTY2D1 ZYG11B CAMTA1 RIMS1 AP3M1 TRPM7 CACNA1C CABLES2 SLC16A14 MAF RLIM BEND3 NTM ZBTB7A FAM168B PIP4K2B ARL4C DPYSL2 DENND5B PABPC1L2B
PABPC1L2A DENND11 B3GAT1 SAMD8 FLVCR1 ERAP1 MAP3K1 PLXNA1 GID4 KDM6B CERT1 WIPF1 NFIA LRP6 LRRC58 FOXA1 NUAK1 ZNF148 SAP30BP EVI5L NR2F2 MAP3K2 FBXL17 LARP1 ELMO1
TNRC6B PHC3 FNDC3B STXBP5 YTHDF3 MRTFB IPMK AFF3 CRKL LYSMD3 CILK1 ZSCAN22 NR3C2 SLC35F1 EBF3 EDNRA FUT4 LPP ELL2 CORO2A HYCC2 BACH1 FAM131B CCPG1 ZDHHC17
TMEM192 ADAM11 BCL2 VAV2 NUFIP2 TMEM121B GDNF CTDSPL2 SLC38A2 MCTS1 PEAK1 CNTN2 UBE2K PRTG CAMKK2 SDK2 PPP1R9A AFF4 EGR3 PALM2AKAP2 BMP7 KMT2A GIGYF2 CSRNP3 RBFOX1
EPN2 ADO NR5A2 FOXP4 MAP3K13 DSEL TP53INP1 WBP1L ADRA2B SLC39A10 NF1 ADAMTS5 ENAH GLI2 HCFC2 CPEB4 DCP2 KLF9 NCS1 ATP8A1 ADAMTS6 FAM124A IGF1R AMER1 ILDR2
TMEM135 MTCL2 HIC2 SNX27 B4GALT5 DRP2 LHFPL2 GRIN2A ELK4 GPR180 BBX WNK3 TEAD1 ONECUT2 LARP4 STC1 HTT SEPTIN3 FRMD4A ZNF831 SLC4A7 CLN8 MYSM1 HIPK1 CYLD
ZNF507 TNPO1 CADM2 SLC7A6 CALU NSD1 MICAL3 C21orf91 SCAMP1 RAB27B NRK PLXNA2 SP4 USP47 SEC14L2 AGO1 BNC2 BCL11A PDE4D ZCCHC24 ANKRD52 KCNN3 WNT7B STX6 MDM4
DCP1A CCDC97 NACC2 C10orf105 OTULIN ATRNL1 TRAF3 ZBTB34 BACH2 SENP5 MARCHF3 QKI KLF12 VASH1
